# Lentigo maligna melanoma

Organism: Homo sapiens
Source: Enrichr library Rare Diseases AutoRIF ARCHS4 Predictions
Set type: genes associated with a disease
Resource: https://amp.pharm.mssm.edu/geneshot/

Genes (200):
ABCC1, ABCD1, ACIN1, ACSL1, ACSL4, ALB, ALDH4A1, AMBP, AMPD3, ANAPC2, ANO6, ANXA11, AP5B1, APH1A, APOA5, APOC1, APOH, ARAP1, ARHGEF11, ARHGEF2, ASGR2, ASL, ATP13A3, B4GALT5, BCL3,
BLTP2, C1RL, C2, C4A, C5, C8A, C8B, CALR, CCDC71, CEBPB, CERS2, CFB, CHMP4B, CHPF2, CLCN7, CLUH, CMTR1, CNOT1, CPB2, CREG1, CTDSP1, CTSA, CTSZ, CYFIP1, CYP27A1,
DHX38, DNM2, EHBP1L1, EHD1, EIF3B, EIF4G1, ELF4, ELL, EPHX1, ETF1, F11, F7, FAM120A, FCGRT, FGA, FGB, FGG, FGL1, FLII, FTCD, FURIN, GAA, GAK, GANAB, GCN1,
GLUD1, GNS, GRINA, GRN, H6PD, HDLBP, HEXB, HIRA, IER3, IFNGR2, IGF2R, IL13RA1, ISY1-RAB43, ITIH1, ITIH3, ITIH4, KDM5C, KHNYN, LAMP1, LAP3, LASP1, LRRC59, MAFG, MAN2B1, MAPKAPK2,
MAT1A, MBL2, MGAT1, MOGS, MSC, MST1, MYO9B, NAGLU, NFKB1, NFKB2, NINJ1, NOMO1, NOP9, NPLOC4, NUCB1, OGFR, ORM1, ORM2, OSGIN1, P4HB, PACSIN2, PAH, PARP4, PCK2, PHRF1,
PI4K2B, PICALM, PIM3, PLAUR, PLEKHM2, PLEKHO2, PLG, POR, PPIF, PPP6R1, PROC, PSAP, PTBP1, PTPN1, RAB35, RAB5C, RELB, RIPK1, RNF19B, RP5-966M1.6, RPN1, RRBP1, RXRA, SBNO2, SDF4,
SEC61A1, SEPTIN9, SERPINA1, SERPINF2, SLC15A3, SLC39A14, SLC39A7, SLC43A3, SLC4A2, SMG5, SNTB1, SNX9, SPHK1, SPSB1, SQOR, SQSTM1, SRC, STAT6, STEAP3, STK40, SUPT6H, SURF4, SZRD1, TBC1D2B, TGOLN2,
TICAM1, TJP2, TLN1, TM9SF4, TMBIM1, TMEM127, TMEM214, TMEM63B, TNFAIP2, TNFRSF14, TNFRSF1A, TNIP1, TOM1, TRAPPC10, TRIM25, TRIP10, UBE2Z, UNC93B1, UPF1, VASP, WDR1, WDR81, XAB2, ZC3H12A, ZDHHC5
